Organism: Homo sapiens
Source: Harmonizome
Sets of proteins targeted by drugs by data aggregation

PEGFILGRASTIM: CSF3R
TRIHEXYPHENIDYL HYDROCHLORIDE: CHRM1
POMC (141-162): GPR68
MVA-BN-HER-2: ERBB2
CHMFL-KIT-8140: KIT
RETUSIN 7-METHYL ETHER: SMN2, SMN1
PROPIOMAZINE HYDROCHLORIDE: HRH1
TYK2 INHIBITOR: TYK2
ONO-7300243: LPAR1
INSULIN HUMAN ZINC: INSR
[125I]L750667: DRD4
S36077: MCHR1
GLYT1 INHIBITOR 27A: SLC6A9
EFALIZUMAB: ITGAL, ITGB2
HNF4Α INHIBITOR: HNF4G, HNF4A
MEK/RAF MOLECULAR GLUE IK-595: NRAS
DICARBONODITHIOIMIDIC DIAMIDE: HSPB1
ETHIONAMIDE: INHA
  A thiocarboxamide that is pyridine-4-carbothioamide substituted by an ethyl group at position 2. (Chemical Entities of Biological Interest Ontology, CHEBI_4885)
ZALCITABINE: TK2, DNTT, GNRH1, HSPA4, MAPK1
BELUMOSUDIL MESYLATE: ROCK1, ROCK2
LARGE NEUROTENSIN: NTSR1
IBREXAFUNGERP: GSC
COMPOUND 57 [PMID: 16610804]: PLA2G4A
YSIL6: IL6
BIM 23313: SSTR5
H-C[CYS-PHE-LAGL(NΒME,BENZOYL)-DTRP-LYS-THR-PHE-CYS]-OH: SSTR4
[125I]NPW-23 (HUMAN): NPBWR2, NPBWR1
SKF-83959: DRD1
S-777469: CNR2
3-HYDROXY-3',4'-DIMETHOXYFLAVONE: KAT2A, HSD17B10, CYP3A4

Collection: DGIdb Drug Targets 2026
